nuclear membrane
Danio rerio, Gene Ontology annotations

Either of the lipid bilayers that surround the nucleus and form the nuclear envelope; excludes the intermembrane space.

Identifier: GO:0031965
Parent terms: is a organelle membrane; part of nuclear envelope
Child terms with annotated genes: nuclear inner membrane (14); nuclear outer membrane (12)
Aspect: cellular component
Evidence codes: IBA biological aspect of ancestor; IDA direct assay; IEA electronic annotation; ISS sequence or structural similarity

Genes annotated directly (6):
- maco1a (macoilin 1a): is active in, IBA | located in, ISS; IEA
- irag2 (inositol 1,4,5-triphosphate receptor associated 2): located in, IDA PMID:22542100
- osbpl3b (oxysterol binding protein-like 3b): is active in, IBA | located in, IEA
- tmem18 (transmembrane protein 18): is active in, IBA | located in, ISS; IEA
- si:dkey-12h9.6 (si:dkey-12h9.6): is active in, IBA | located in, IEA
- maco1b (macoilin 1b): is active in, IBA | located in, ISS; IEA

Genes annotated directly: located in, IEA (35):
adra1ab, ndc1, bmb, nup107, nup50, ranbp2, osbpl3a, alox5ap, tmem168b, si:ch211-117c19.1, shisa10.1, tpra, nup62l, adra1aa, bcl2b, si:dkey-24l11.2, rbm15, cept1a, nup98, nup54, sort1b, gchfr, nsmfb, sun1a, tmem97,
nup210, tprb, sun2, cept1b, nup35, rrp12, adra1d, sun1b, nup153, adra1ba

Genes annotated directly: located in, ISS (5):
- plpp6 (phospholipid phosphatase 6)
- sephs1 (selenophosphate synthetase 1)
- spast (spastin)
- tmem147 (transmembrane protein 147)
- tmem53 (transmembrane protein 53)

Genes annotated directly: is active in, IBA (5):
syne1a, nrm, osbpl6, tmem201, akap6

Genes annotated directly: located in, ISS; IEA (12):
tmem38a clcc1 ctdnep1b noc4l nup42 ctdnep1a tmem168a cnep1r1 sort1a nup93 sumo1 nup85

Further genes annotated to more specific terms (17):
tmem120aa, syne1b, syne3, si:ch211-137a8.2, ltc4s, cptp, syne2a, terb2, tmem120b, unc50, itprip, si:ch1073-429i10.1, syne2b, nemp1, sigmar1, nav3, nemp2
